ubiquitin-dependent protein catabolic process (GO:0006511)
Drosophila melanogaster, FlyEnrichr library GO Biological Process GeneRIF Predicted zscore

Set type: genes predicted for the term from their co-expression with genes already linked to it

Genes (14):
BubR1 Cap-D2 Ino80 tgo Prp40 mnb Rox8 nito Chro FLASH gro snama Spt6 pzg
